# chromosome separation

Organism: Pseudomonas aeruginosa PAO1
Source: Gene Ontology annotations
Aspect: biological process
Evidence codes: IEA electronic annotation

The cell cycle process in which paired chromosomes are detached from each other. Chromosome separation begins with the release of cohesin complexes from chromosomes; in budding yeast, this includes the cleavage of cohesin complexes along the chromosome arms, followed by the separation of the centromeric regions. Chromosome separation also includes formation of chromatid axes mediated by condensins, and ends with the disentangling of inter-sister catenation catalyzed by topoisomerase II (topo II).

Genes annotated directly (1):
- PA3197 (hypothetical protein): involved in, IEA

Identifier: GO:0051304
Parent terms: is a cell cycle process; part of chromosome segregation
